# Macrovesicular Hepatic Steatosis MP:0031115

Organism: Mus musculus
Source: Enrichr library MGI Mammalian Phenotype Level 4 2024
Set type: genes associated with a phenotype
Resource: http://www.informatics.jax.org/

Genes (34):
- Abca1 (ATP-binding cassette, sub-family A member 1)
- Acad8 (acyl-Coenzyme A dehydrogenase family, member 8)
- Acadl (acyl-Coenzyme A dehydrogenase, long-chain)
- Acadm (acyl-Coenzyme A dehydrogenase, medium chain)
- Acadvl (acyl-Coenzyme A dehydrogenase, very long chain)
- Adck2 (aarF domain containing kinase 2)
- Adk (adenosine kinase)
- Alms1 (ALMS1, centrosome and basal body associated)
- Bco1 (beta-carotene oxygenase 1)
- Bco2 (beta-carotene oxygenase 2)
- Bscl2 (BSCL2 lipid droplet biogenesis associated, seipin)
- Cthrc1 (collagen triple helix repeat containing 1)
- Fgl1 (fibrinogen-like protein 1)
- Fstl3 (follistatin-like 3)
- Gstz1 (glutathione transferase zeta 1 (maleylacetoacetate isomerase))
- Hadha (hydroxyacyl-CoA dehydrogenase trifunctional multienzyme complex subunit alpha)
- Hint2 (histidine triad nucleotide binding protein 2)
- Ldlr (low density lipoprotein receptor)
- Lep (leptin)
- Lepr (leptin receptor)
- Macroh2a1 (macroH2A.1 histone)
- Mat1a (methionine adenosyltransferase 1A)
- Nfe2l2 (nuclear factor, erythroid derived 2, like 2)
- Opa3 (optic atrophy 3)
- Pex13 (peroxisomal biogenesis factor 13)
- Phyh (phytanoyl-CoA hydroxylase)
- Pparg (peroxisome proliferator activated receptor gamma)
- Ppargc1b (peroxisome proliferative activated receptor, gamma, coactivator 1 beta)
- Ptger4 (prostaglandin E receptor 4 (subtype EP4))
- Serpinc1 (serine (or cysteine) peptidase inhibitor, clade C (antithrombin), member 1)
- Sesn2 (sestrin 2)
- Sirt3 (sirtuin 3)
- Slc2a4 (solute carrier family 2 (facilitated glucose transporter), member 4)
- Txnip (thioredoxin interacting protein)
